Organism: Homo sapiens
Source: TargetScan Human 7.2
Method: predicted from conserved seed matches in 3' UTRs; 8mer sites are usually the strongest, then 7mer-m8 and 7mer-A1

Predicted targets whose best site is 7mer-a1 (343):
ABHD13, ABL2, AC010327.2, AC068987.1, ACTR3, ADAM23, ADAMTS9, ADGRA2, ADGRB3, ADO, AGGF1, AHCYL1, AIFM2, AKAP10, ALPK3, ALX4, ANGPTL2, ANO4, ANO8, AP001267.2, AP5M1, AQP2, ARF1, ARK2N, ARPC2,
ARPP19, ASXL2, ATG14, ATOSA, ATP11A, ATXN1L, AZIN1, BACH1, BCL9, BICRAL, BLOC1S5, BMP2K, BMP7, BMPR1A, C11orf87, CACNA1C, CACNA1H, CALM3, CALN1, CCDC71L, CDC42, CDC42BPA, CDC42EP2, CEND1, CEP350,
CERK, CFL2, CHD9, CHGA, CHSY3, CLEC16A, CLGN, CLIP4, CNOT2, COG1, COL5A1, COPS2, CPEB1, CPLX1, CPLX2, CSRNP3, CTNNBIP1, CTTNBP2, CUL3, DAAM1, DAG1, DCC, DCHS2, DCLK2, DCP1A,
DCX, DDIT4, DENND4C, DESI1, DIRAS1, DNMT3A, DOK5, DPP8, DTX2, DUSP1, DUSP6, EBAG9, EIF1, EIF4G2, EIF5B, ELFN2, EN2, ENSG00000258465, EPC2, EPHA8, EPS8, ERBIN, ESRRG, EZH2, FAM117B,
FAM76B, FAM81A, FBN2, FBXL17, FBXO28, FBXO32, FBXO33, FBXO41, FGB, FHIP1B, FHL3, FKBP1A, FOXN3, FOXP1, FOXP4, FRYL, FSTL1, GCLM, GLCE, GOLGA7, GPATCH8, GPR158, GPRC5A, GRAMD4, GRID2,
GRIK3, GRK5, GRM2, GRM7, H3-3B, H3-5, HAPLN1, HDIP1, HECW1, HECW2, HEG1, HERC3, HMGA2, HNRNPA0, HNRNPU, HOXA10-HOXA9, HOXC12, HOXC4, HOXC8, HOXD10, HSPE1-MOB4, IMPA2, INAFM1, ING2, INSL5,
INSYN2B, IRS2, JADE2, KCND2, KCNH1, KCNJ3, KCNK3, KDM2A, KLF3, KLHL3, KMT2E, KPNA5, KRT1, LCOR, LDLRAD4, LIN28A, LONRF3, LRATD1, LRRC20, LRRC4, MAFK, MAP4K2, MARCHF3, MBOAT2, METAP1,
MGLL, MITF, MLLT10, MMP16, MOB4, MRPS25, MRS2, MTDH, MTF2, MTHFD2, NAA15, NAA50, NACC2, NAV3, NCOA1, NCOA3, NEGR1, NETO1, NFIC, NFYB, NHLH2, NIPAL1, NIPBL, NKPD1, NOL7,
NOTCH1, NOVA2, NPC1, NUCKS1, NUDCD3, NUTF2, OSBPL5, OSER1, OXSR1, PAIP1, PALM2, PANK3, PARP8, PAWR, PAX5, PAXBP1, PCDH10, PDCD6IP, PDE3B, PDP2, PDS5A, PEX3, PHF3, PIP4K2C, PLEKHM1,
PLXDC2, PMEPA1, PPIP5K2, PPP1R9A, PPP6C, PRDM16, PRKAB2, PRKAR2B, PROX1, PRPF40A, PTF1A, PWWP2A, QKI, RAD51D, RANBP9, RAP1A, RBFOX1, RBFOX2, RBM27, RBPJ, RFX3, RFX7, RNF10, RNF157, RNF166,
RPS6KB1, RYR3, SAR1B, SATB2, SBK1, SEL1L3, SEMA3A, SESTD1, SETD1B, SETD7, SLC12A2, SLC1A1, SLC24A4, SLC44A1, SLC45A3, SLC45A4, SLC6A1, SMARCA5, SMIM14, SMURF1, SNAI1, SNAP91, SNX2, SORCS3, SORL1,
SP1, SP4, SPHK2, SPTBN4, SREK1IP1, SRPK2, SSBP2, SSBP3, STAG2, STRN, STX7, STYX, SYT2, TBC1D12, TBC1D19, TBX3, TCF4, TFAP2A, TGFB2, TMCC1, TMED5, TMEM200B, TMEM50B, TNRC6B, TOP1,
TPBGL, TPCN1, TRIM36, TRIP12, TRPC4, TRPM3, TSSK6, TTBK2, TTC14, TTC28, TTPAL, TWIST1, UBE2G1, UNC79, UPF2, USF2, USP31, VCL, VWA5B2, WDR37, WDR81, WWC1, XKR7, ZBTB10, ZBTB18,
ZBTB34, ZBTB46, ZDHHC21, ZDHHC23, ZDHHC3, ZFP91, ZFPM2, ZNF148, ZNF385B, ZNF385D, ZNF451, ZNF496, ZNF521, ZNF532, ZNF652, ZNF654, ZNF804A, ZNF804B

Predicted targets whose best site is 7mer-m8 (306):
FASLG, PDE8A, REV3L, SIRPA, ACOX1, PRDM13, GRIA1, NFIB, ITM2B, PAFAH1B1, STAU2, TUB, NFAT5, LURAP1L, PLPP3, CXXC4, ADM, CELF2, MSRB3, RASSF2, FAR1, ZNF597, ACTC1, PIKFYVE, NSMF,
USP44, CASD1, SLC17A6, CXCL5, TENT2, CSMD1, ARMC1, LIN54, FRS2, CDCA7L, RBL2, B3GALT2, MAT2B, TRIM33, KLF6, RRBP1, SOSTDC1, NF2, NSG1, ERC2, CASK, AP1AR, ARID5B, HOXB8, ARHGAP29,
SDC3, SLC25A36, TBC1D8, CCNE2, AXL, XRN1, ZFHX4, FST, SNX30, MOAP1, TRHDE, GABRA3, MARCHF8, VPS4B, PLEKHA6, DOCK4, MIER3, GATA6, PEX5L, CILK1, RABGAP1L, PSMD14, CRTAM, SUN1, SDC2,
INSYN2A, FOXG1, KLHL31, RNF44, HIVEP1, NOMO1, GNS, DNAAF9, ZFC3H1, HAND2, XPR1, NOMO2, ADAM10, PDHB, SERTAD2, NR4A3, CRACD, LBX1, CHST7, ZCCHC2, CLK3, SKOR1, TRAF3, HAS3, LMTK1,
FKBP14, NPAS3, MYH9, SLC16A10, SDK1, PEAK1, FNBP4, RFX1, ANKRD13C, HIPK1, KIF3B, YWHAZ, MORC3, ELOA, TRIO, RAP1B, RPS6KA4, ZDHHC5, KMT5B, TMEM87A, CCDC186, LMO2, ACAN, CDKN1C, ITPRIPL2,
RNF150, GALNT7, PPM1H, CDK5R1, SLC32A1, NPNT, BAZ2A, PITPNC1, GAA, NSMAF, PHTF2, RGL1, UVRAG, ENTPD5, ANK3, FRY, DAB2IP, WRNIP1, RRN3, NFIA, NFIX, TTLL7, DMP1, CAND1, OAZ3,
TWF1, CD2AP, EIF5A2, NSD3, FAM110B, STK39, ZEB2, ENSG00000197991, GPM6A, DPY30, SLC39A6, HAS2, RAG1, ATL3, CACNA2D1, MYO18A, HHIP, MED29, SMAD6, EPB41L4A-AS2, KIF1B, YIPF4, E2F3, N4BP2, STARD13,
HNF1B, TRAK2, FAM133B, FREM2, MYT1L, WDFY3, S1PR1, NCKAP5, BSN, SCUBE3, NRF1, DACT1, SNX13, LPP, MACIR, NUFIP2, NOVA1, MYLK, SBNO1, DDHD2, CSMD3, ZFHX3, FCHO2, HERPUD2, PTPRK,
LRRC1, SLC37A3, GAP43, CCN3, NF1, VPS13B, CREB1, TOR1AIP2, NEURL1B, ATMIN, SMG1, PRKAR1B, KCNK10, HAND1, CCNJ, MBD2, JARID2, DNAJC30, TFAP2E, ATXN7, POFUT2, CDK16, GIGYF2, TENT5A, SKI,
ZNF469, PRKAA2, FUBP1, SETD5, PIK3R3, ABI2, LRP1B, KLHL14, MOSMO, ARFGEF1, ROBO1, AIFM1, HERC2, PPP1R3D, IPO5, EGR2, TEAD1, KBTBD8, AIDA, DPP10, AFF1, ENTPD4, SLC38A2, IQGAP2, SOBP,
BAK1, NRG1, GNAQ, DBT, C4orf54, MARK1, GPR173, GAS2L3, GAN, ASTN1, GLUL, SEMA6D, CEP41, INSIG1, VPS54, NPTN, NRAS, SOCS5, PDXDC1, QSER1, CHRM2, TFDP2, DLG5, LRRC8B, NKX2-4,
CENPP, C6orf62, CREB3L2, TAF1, S100A2, FOXP2, C5orf24, ANP32E, C11orf24, MBNL3, HYCC2, BRMS1L, SMAD7, TENT4B, AFF4, RBPMS2, CXXC5, ROBO2, KIAA1549L, LRRFIP2, CHCHD10, KIF5B, ANKIB1, G3BP2, CNNM4,
ZBTB40, EOMES, FHL2, CEBPA, KLHL18, GLYR1

Predicted targets whose best site is 8mer (392):
CPEB2, TMF1, CCNJL, PPCS, ARHGEF10, AGO3, OTUD4, SRPRA, GATA2, DNAJC27, SLX4, NEFH, ASPN, PDZD8, DMXL1, PCOLCE2, PCMTD1, MFHAS1, DUSP5, SLC7A11, GOLGA3, GOLGA8J, GRAMD1B, ZNF827, MEF2D,
BCAT2, PIK3AP1, REXO1, MAP1B, TBX20, STRN3, ADAMTSL1, PPP1R12A, FMR1, NECAP1, RNF38, PAX3, FOSL2, BTG2, GRAMD2B, KLHDC10, EFR3B, MMD, RPL15, SLC25A16, NOL4L, KAT2B, GDF11, RUNX1T1, KCNC4,
BTLA, DYRK2, KCNN3, RNF141, SLC4A8, TMEM184B, MAPK8, RNF11, RP11-1055B8.7, TECPR2, SCRG1, SNAPC1, RAD21, NRK, SGPP1, SLC4A10, TENM1, GXYLT1, PHLPP2, NXPE3, MCOLN2, RASAL2, PPARGC1B, C21orf91, C8orf44-SGK3,
ITGA6, LUZP1, ADCY3, SLC9A1, SESN3, GID4, PKDCC, ZNF512B, SFXN1, MIA3, C2CD4C, KLHL11, NEO1, RAB14, KLF2, ELOVL4, SERTAD3, AFF3, RIC1, LATS2, ATP2A2, ARHGEF17, KLF4, SIM2, ANKRD44,
SIK1, DENND4B, GPR137C, DRGX, STX17, USP36, UBR1, SNN, FZD10, CBFA2T3, SELENOT, ESRP1, MAP2K4, PTEN, USP28, CCSER2, LHFPL2, SOX4, FBXW7, CENPF, ITGAV, PTGER4, RGS3, DNAJB12, SGK3,
GOLGA1, IDH1, FNDC3B, ITGA5, ATRX, RNF4, FARP1, PURG, GOLGA8M, MYO1B, ZC2HC1A, FBN1, CPEB3, PLEKHG3, TEF, COL19A1, DDX3Y, GOLGA8R, GIT2, KLHL29, TAFA1, FAM110C, DOCK9, HOXD11, SHOX,
MPP1, TAGAP, ASB7, USP45, RNF180, TEX2, SLC9A7, RAB23, CADM2, ATP7A, LMBR1L, EVI5, PRSS12, OTUD3, PER2, GOLGA4, KALRN, PCGF3, UBE2Z, CNIH1, ZBTB20, DLGAP2, SH3PXD2A, TSC1, EFR3A,
FOXN2, ALKAL2, CACNA1I, TCF21, RGS17, ZNF287, NKX2-3, HMX3, ARID1B, HCN2, ARRDC4, C2orf69, CNEP1R1, MTF1, COL1A2, DUSP10, PLEKHB2, GREB1L, MTMR9, UBXN4, FNIP1, DOCK5, APPL1, IBTK, GPR180,
AURKA, SLC2A3, PDS5B, EPG5, GFPT2, EDEM1, PLD1, SEC31B, PHLDA1, DDI2, PIAS4, RAB3C, CIC, CASKIN1, TCHP, BAZ2B, EVX2, CHMP7, DCAF6, DSTYK, FXR1, PAPOLA, ATXN3, P3H3, GATAD2B,
SYNJ1, CBLN4, TMEM229A, DSCAML1, TBL1XR1, GRHL1, KIFBP, CDC27, UGP2, AARS1, TMEM255A, PPP1R12C, PRRC2B, ATP6V1B2, PTAR1, TMEM143, CPEB4, REST, PCDH11Y, FNIP2, TBC1D30, FMN2, SLC30A7, ITPRID2, SYNDIG1,
PNISR, SFMBT2, ARL5B, WASL, PDE10A, GOLGA8B, RHPN2, ZFYVE21, SPOCK2, FAM135A, IBSP, COL27A1, KAT7, ST6GAL2, BCL11B, ADAM19, CD69, BMPR2, SLC2A14, FHIP2A, ASPH, NECTIN1, SOCS6, SLC24A3, PGAM1,
CDH19, BLTP1, CCNC, TULP4, SLC12A5, PRKCE, IGFBP7, CCT6A, RBM47, FRMPD3, PPP1R37, MYO5A, PITPNA, TTC9, ITPR1, AC012123.1, RASSF3, HIPK3, ATP8B1, NUP43, FAM20C, NLK, SLC25A32, SLC25A51, EPB41L4A,
GOLGA8IP, SH3D19, ELOVL6, NBEAL1, SIK2, GPC6, WWP2, DCAF10, ADAMTSL3, JPH2, TOB1, ARFGEF2, PIP5K1C, JMY, TOB2, CHRM5, ELK4, ERGIC2, UBE2W, PLEKHA1, PRDM15, ARRDC3, PCDH1, PAX9, PALLD,
LRCH1, PTPRJ, ADRB1, EXOC5, NEDD4L, TACC2, GLRA1, ATXN1, PCDH7, SOX11, RORA, JOSD1, KCNA1, DNAJB9, DDX3X, TNPO1, CHST1, DUS2, MYLIP, PDZD2, RAB3B, NFATC2IP, NEFM, SLC9A2, UBASH3B,
LYST, RSBN1, CLDN11, POLK, ITGA8, MAN2A1, DKK3, IKZF2, XYLT2, POFUT4, RAB8B, TRAM2, SPRYD4, IKZF4, DSC2, TGIF1, PTPRD, BCL2L11, RIMS2, MINAR1, SYT1, SLC30A10, MS4A2, MARCHF4, PIK3CA,
ATP2B4, MYCBP2, PCDH11X, KLHL15, BSDC1, PITPNM2, TENT4A, SCN8A, GOLGA8O, PIK3CB, MOCS2, CNTN4, PTPRG, TMCC3, GOLGA8A, CAMK2A, NSF

microRNA family: miR-25-3p/32-5p/92-3p/363-3p/367-3p
